Gene list: tax1bp1
Species: Homo sapiens
Database: Harmonizome dataset GeneRIF Biological Term Annotations
Description: Tax1 (human T-cell leukemia virus type I) binding protein 1. This gene encodes a HTLV-1 tax1 binding protein. The encoded protein interacts with TNFAIP3, and inhibits TNF-induced apoptosis by mediating the TNFAIP3 anti-apoptotic activity. Degradation of this protein by caspase-3-like family proteins is associated with apoptosis induced by TNF. This protein may also have a role in the inhibition of inflammatory signaling pathways. Alternatively spliced transcript variants encoding different isoforms have been found for this gene.[provided by RefSeq, May 2011] (NCBI Entrez Gene Database, 8887)
Set type: biological term
Association: gene-biological term associations from literature-supported statements describing functions of genes
Measurement: association by literature curation

Genes (6):
MEF2C RNF11 TAX1BP1 TBK1 TNFAIP3 TNIP1
